# tiagabine

Organism: Homo sapiens
Source: Harmonizome dataset CTD Gene-Chemical Interactions
Set type: chemical
Association: gene-chemical associations by manual literature curation
Measurement: association by literature curation

Genes (7):
CYP19A1 SLC6A1 KYAT1 ABCC2 ABCC1 ABCB1 AADAT

Link: http://ctdbase.org/detail.go?type=chem&acc=C059205
